Organism: Homo sapiens
Source: DisGeNET, all sources
Class: Disease or Syndrome

Score below 0.1, mostly text-mined (11):
VEGFA, FGF2, HLA-A, HLA-B, LRP5, MDM2, PIK3CA, PIK3CB, PIK3CD, PIK3CG, TCHP

Disease: Blindness of one eye (disorder)
UMLS: C0271240
